RPB7 (DNA-directed RNA polymerase II subunit RPB7)
Saccharomyces cerevisiae, ChIP-Atlas target genes

Method: ChIP-seq peaks within 1 kb of the transcription start site, averaged over public experiments; at most 1,000 genes are listed

Genes ranked by mean peak score (416):
YBR072C-A, RDH54, HSP26, TDH3, YAH1, HSP12, SSA2, PAU17, ERD2, SUP35, HSP42, HSP10, MBF1, BUD7, SED1, YLR162W, YLR161W, YLR159W, YLR156W, RRT15, SSA1, EFB1, YLR108C, CCW12, AHP1,
YHR175W-A, YHR173C, SSA4, RTT105, ENO2, ENO1, CTR2, HSC82, YLR326W, TMA10, PGK1, ADP1, FES1, YHR086W-A, RTC3, RPF1, YDJ1, MTQ1, VIR1, PNC1, OCH1, SPO24, ERV2, NCE102, MHF1,
DUF1, ADH1, HSP82, CIN2, HSP104, TIP41, RPA14, ENT5, CPR1, HOR7, NIS1, HSP150, APJ1, TEF2, TEF1, MUD1, MSC3, CPR6, COA4, CDC123, BTN2, YBR085C-A, FBA1, BLI1, UTR5,
MTC7, MCM3, HYP2, VPS13, UBI4, RUB1, RPS27A, YCL042W, PDI1, GLK1, GID7, RKM4, HSP78, SIS1, LST8, ASI3, TAD2, KAR2, HCA4, STI1, YAR1, LCB5, HSP60, NCE103, IDH1,
VPS55, TAH11, SSC1, TPS2, TPS1, PTC4, TDH2, GPM1, SSE1, STF2, RIT1, RAS2, PHO23, YGR161W-C, RTS3, POP3, HCH1, TMC1, ETT1, HXK1, ZPR1, YGR210C, SLI1, SER3, AIM17,
YOX1, TSA1, YPT35, GRE3, UBP15, ADH2, DDR2, ACO2, ACO1, MFM1, ALD6, TPI1, HIS4, HHT2, HHF2, YPR158C-C, YPL257W-A, YOL103W-A, YML040W, YLR256W-A, YLR227W-A, YLR157C-A, YJR026W, YGR038C-A, YGR027W-A,
YER137C-A, YDR365W-B, YDR365W-A, YDR261C-D, YDR261C-C, PIC2, UGP1, TUL1, TRX1, PDC1, AIM26, SPI1, SOD1, PEA2, PDA1, BMH1, ADO1, TSR3, SGT2, YAL037W, YAL037C-A, CDC19, PIR1, HSP30, YBR071W,
ALG14, YCP4, CIT2, ISU1, GIP3, YML100W-A, TSL1, DIP5, CUE4, YMR001C-A, YDR524C-B, SNA2, RPL15B, MIX17, AIM34, AGE1, YLR179C, TFS1, MAK31, HTL1, MDJ1, GNA1, GLO4, CUE5, VMA13,
GLN1, PMA1, ERO1, YHR054C, CUP1-2, CUP1-1, AHA1, TIP1, UBC8, UBC4, UBC12, UBC11, GOT1, AAT2, HHT1, HHF1, BDH1, YJL052C-A, TDH1, IRC8, YGL007C-A, SIW14, IDH2, GFA1, YER034W,
TIM17, EDC2, ALD4, GPD1, RGI1, MOT2, ECT1, RPL16B, RPL16A, RPL11B, PIL1, BDH2, OPI10, CIT1, GCY1, OM14, ZEO1, YLR154C-G, TPO4, MRS3, HLJ1, CAR1, SPO11, SAL1, END3,
YPK2, PGM1, ECM19, CHA1, CCW14, UTH1, PIN3, YGR018C, UGA1, SDS24, YMR105W-A, PGM2, TAR1, NPC2, MRP10, HTB2, HTB1, HTA2, YGP1, PDR5, YRA1, YBR196C-B, YBR196C-A, PGI1, ISA1,
YGR146C-A, OLA1, ECL1, ARA1, RIM15, HAC1, BAP2, AGX1, ASN2, ASN1, YLR159C-A, YLR157C-C, YLR156C-A, YLR154C-H, ZWF1, YPL247C, GAL4, YNR077C, YET3, TMA17, SNQ2, RRP42, PMP3, BDF2, AGP1,
SSA3, ACT1, SSE2, PST1, BGL2, RPL34B, PCL7, MMF1, ARO9, RPN4, PEP4, APA1, GRH1, EMI2, YNL208W, CPP1, VAC17, RIO2, MNN2, YJU2, TAL1, MRH1, CWP1, POR1, OCA2,
OCA1, MKS1, RSF2, EFM3, ADR1, YAP1801, TDA1, SOL3, MPC2, FLC1, YHL008C, VTC1, UPS1, ULA1, TDA2, OYE2, LSP1, ALD5, NPL3, CYM1, YDL124W, SPL2, SNA3, INO1, HNT1,
DAS1, CDC48, KIP2, YNL134C, RHO1, MRP2, HTA1, FPR1, EGT2, DLD3, DIF1, CAR2, ADK1, YPR137C-B, YPR137C-A, YJR028W, YDR262W, YAR010C, PPX1, PPH3, GLY1, ILS1, DED1, ECM33, WTM1,
YOL038C-A, YOL036W, PRE6, PAD1, YPR158W-B, YPR158W-A, YOR142W-B, YOR142W-A, YMR051C, YML045W-A, YGR161C-D, YGR161C-C, YER159C-A, YDR316W-A, YDR098C-A, YBR012W-B, YBR012W-A, NAB2, GPG1, SNA4, SML1, PRB1, HUG1, HUA1, FOL2,
CMP2, AGP2, UBA1, TRP3, YNL054W-B, YNL054W-A, YMR050C, YER160C, YPT1, TUB4, TUB3, TUB2, TUB1, HPC2, GCV3, DDR48
